Organism: Mus musculus
Source: Enrichr library MGI Mammalian Phenotype 2017
Set type: genes associated with a phenotype

Genes (14):
- Alox15 (arachidonate 15-lipoxygenase)
- B3gnt5 (UDP-GlcNAc:betaGal beta-1,3-N-acetylglucosaminyltransferase 5)
- Bcl3 (B cell leukemia/lymphoma 3)
- Flt3 (FMS-like tyrosine kinase 3)
- Foxp3 (forkhead box P3)
- Hbb (hemoglobin beta chain complex)
- Ikzf1 (IKAROS family zinc finger 1)
- Ltb (lymphotoxin B)
- Nfkb2 (nuclear factor of kappa light polypeptide gene enhancer in B cells 2, p49/p100)
- Nkx2-3 (NK2 homeobox 3)
- Pcsk1 (proprotein convertase subtilisin/kexin type 1)
- Phf20 (PHD finger protein 20)
- Sell (selectin, lymphocyte)
- Tnf (tumor necrosis factor)

Set: MP:0008475 intermingled spleen red and white pulp
